Relations of Homo sapiens FOXI2 in curated interaction databases, through Pathway Commons

FOXI2 interacts with ACOT7 (IntAct/BioGRID) [PMID 25609649]; ACSL4 (IntAct/BioGRID) [PMID 25609649]; ADAR (IntAct/BioGRID) [PMID 25609649]; BAP1 (BioGRID) [PMID 34591877]; BTAF1 (IntAct/BioGRID) [PMID 25609649]; CMSS1 (IntAct/BioGRID) [PMID 25609649]; CTBP2 (IntAct/BioGRID) [PMID 25609649]; CTH (IntAct/BioGRID) [PMID 25609649]; DARS1 (IntAct/BioGRID) [PMID 25609649]; DARS2 (IntAct/BioGRID) [PMID 25609649]; DDX39A (IntAct/BioGRID) [PMID 25609649]; DLX5 (IntAct/BioGRID) [PMID 25609649]; EEF1D (IntAct/BioGRID) [PMID 25609649]; FASN (IntAct/BioGRID) [PMID 25609649]; FOXI1 (IntAct/BioGRID) [PMID 25609649]; GAA (IntAct/BioGRID) [PMID 25609649]; GBF1 (IntAct/BioGRID) [PMID 25609649]; HK2 (IntAct/BioGRID) [PMID 25609649]; HK3 (IntAct/BioGRID) [PMID 25609649]; HOXC13 (IntAct/BioGRID) [PMID 25609649]; HOXD13 (IntAct/BioGRID) [PMID 25609649]; IARS1 (IntAct/BioGRID) [PMID 25609649]; IKBIP (BioGRID) [PMID 25609649]; MECP2 (IntAct/BioGRID) [PMID 25609649]; MMS19 (IntAct/BioGRID) [PMID 25609649].
FOXI2 interacts with MTPAP (IntAct/BioGRID) [PMID 25609649]; MYEF2 (IntAct/BioGRID) [PMID 25609649]; NSDHL (IntAct/BioGRID) [PMID 25609649]; NUP107 (IntAct/BioGRID) [PMID 25609649]; NUP133 (IntAct/BioGRID) [PMID 25609649]; NUP160 (IntAct/BioGRID) [PMID 25609649]; NUP205 (IntAct/BioGRID) [PMID 25609649]; NUP98 (IntAct/BioGRID) [PMID 25609649]; PA2G4 (IntAct/BioGRID) [PMID 25609649]; PBX2 (IntAct/BioGRID) [PMID 25609649]; PDS5A (IntAct/BioGRID) [PMID 25609649]; PKP1 (IntAct/BioGRID) [PMID 25609649]; PUM1 (IntAct/BioGRID) [PMID 25609649]; RCC1 (IntAct/BioGRID) [PMID 25609649]; RECQL (IntAct/BioGRID) [PMID 25609649]; SATB2 (IntAct/BioGRID) [PMID 25609649]; SMPD4 (IntAct/BioGRID) [PMID 25609649]; SORL1 (IntAct/BioGRID) [PMID 25609649]; SYMPK (IntAct/BioGRID) [PMID 25609649]; TIMM8B (IntAct/BioGRID) [PMID 25609649]; UBE4A (IntAct/BioGRID) [PMID 25609649]; UQCRC1 (IntAct/BioGRID) [PMID 25609649]; USP11 (IntAct/BioGRID) [PMID 25609649]; VARS1 (IntAct/BioGRID) [PMID 25609649]; WAPL (IntAct/BioGRID) [PMID 25609649].
FOXI2 interacts with XPO7 (IntAct/BioGRID) [PMID 25609649]; YARS1 (IntAct/BioGRID) [PMID 25609649].